mitral valve
Mus musculus, Alliance of Genome Resources curated wild-type expression

Identifier: EMAPA:17871
Parent terms: is a atrioventricular valve
Child terms with annotated genes: mitral valve leaflet (14)
Aspect: anatomical structure

Genes expressed here (79):
- Mef2c (myocyte enhancer factor 2C): (TS22, immunohistochemistry) PMID:23468913
- Flna (filamin, alpha): (TS28, immunohistochemistry) PMID:20549728; (TS25, immunohistochemistry) PMID:20549728
- Frzb (frizzled-related protein): (TS23, RNA in situ) PMID:21267068
- Col6a1 (collagen, type VI, alpha 1): (TS22, RNA in situ) PMID:12466854; (TS22, immunohistochemistry) PMID:17334655
- Eln (elastin): (TS28, immunohistochemistry) PMID:32151560
- Fgfr2 (fibroblast growth factor receptor 2): (TS22, RNA in situ) PMID:8393815
- Smad3 (SMAD family member 3): (TS26, immunohistochemistry) PMID:21780244
- Tcf21 (transcription factor 21): (TS21, RNA in situ) PMID:9545526
- Crip2 (cysteine rich protein 2): (TS21, immunohistochemistry) PMID:21601656
- Itgb1 (integrin beta 1 (fibronectin receptor beta)): (TS21, immunohistochemistry) PMID:9019241; (TS23, RNA in situ) PMID:9019241
- Rab39b (RAB39B, member RAS oncogene family): (TS25, RNA in situ) PMID:22242143
- Gata6 (GATA binding protein 6): (TS23, immunohistochemistry) PMID:14516673
- Tns1 (tensin 1): (TS21, immunohistochemistry) PMID:26301497; (TS28, immunohistochemistry) PMID:26301497
- Rarg (retinoic acid receptor, gamma): (TS23, RNA in situ) PMID:21267068
- Col3a1 (collagen, type III, alpha 1): (TS27, immunohistochemistry) PMID:18816857; (TS27, RNA in situ) PMID:18816857; 2 more
- Kcnj15 (potassium inwardly-rectifying channel, subfamily J, member 15): (TS22, RNA in situ) PMID:12466854; (TS23, RNA in situ) PMID:21267068
- Serpinb9b (serine (or cysteine) peptidase inhibitor, clade B, member 9b): (TS25, RNA in situ) PMID:22242143
- Lum (lumican): (TS28, immunohistochemistry) PMID:24272803; (TS22, immunohistochemistry) PMID:24272803; 1 more
- Cd34 (CD34 antigen): (TS22, immunohistochemistry) PMID:21780244
- Col14a1 (collagen, type XIV, alpha 1): (TS27, immunohistochemistry) PMID:18816857
- H19 (H19, imprinted maternally expressed transcript): (TS27, RNA in situ) PMID:31678627
- Fam89b (family with sequence similarity 89, member B): (TS23, RNA in situ) PMID:21267068
- Col4a1 (collagen, type IV, alpha 1): (TS23, immunohistochemistry) PMID:24983472
- Col5a2 (collagen, type V, alpha 2): (TS27, immunohistochemistry) PMID:18816857
- Glis1 (GLIS family zinc finger 1): (TS21, immunohistochemistry) PMID:31112420; (TS28, immunohistochemistry) PMID:31112420
- Mmp2 (matrix metallopeptidase 2): (TS28, western) PMID:20551517
- Cyp3a11 (cytochrome P450, family 3, subfamily a, polypeptide 11): (TS23, RNA in situ) PMID:21267068
- Mxra8 (matrix-remodelling associated 8): (TS23, RNA in situ) PMID:21267068
- Dchs1 (dachsous cadherin related 1): (TS27, immunohistochemistry) PMID:26258302; (TS26, knock-in reporter) PMID:40497950; 2 more
- Mmp9 (matrix metallopeptidase 9): (TS28, western) PMID:20551517
- Casp3 (caspase 3): (TS22, immunohistochemistry) PMID:21181942
- Col5a1 (collagen, type V, alpha 1): (TS28, immunohistochemistry) PMID:18816857; (TS26, immunohistochemistry) PMID:17029294
- Slc22a6 (solute carrier family 22 (organic anion transporter), member 6): (TS23, RNA in situ) PMID:21267068
- Gli3 (GLI-Kruppel family member GLI3): (TS27, western) PMID:32151560
- Snai2 (snail family zinc finger 2): (TS23, knock-in reporter) PMID:12552634
- Col1a1 (collagen, type I, alpha 1): (TS28, immunohistochemistry) PMID:18816857; (TS28, immunohistochemistry) PMID:26258302; 9 more
- Col1a2 (collagen, type I, alpha 2): (TS27, immunohistochemistry) PMID:18816857; (TS27, immunohistochemistry) PMID:15162503; 4 more
- Cxcr4 (C-X-C motif chemokine receptor 4): (TS23, RNA in situ) PMID:21267068
- Bgn (biglycan): (TS28, immunohistochemistry) PMID:24272803; (TS27, immunohistochemistry) PMID:24272803
- Adamts5 (ADAM metallopeptidase with thrombospondin type 1 motif 5): (TS28, knock-in reporter) PMID:21749862
- Foxc1 (forkhead box C1): (TS27, knock-in reporter) PMID:10479458; (TS21, RNA in situ) PMID:10474162; 1 more
- Cyp26b1 (cytochrome P450, family 26, subfamily b, polypeptide 1): (TS26, RNA in situ) PMID:35364055; (TS21, RNA in situ) PMID:35364055; 1 more
- Zyx (zyxin): (TS28, RNA in situ) PMID:19439447
- Pitx2 (paired-like homeodomain transcription factor 2): (TS21, immunohistochemistry) PMID:25896281
- Notch1 (notch 1): (TS21, immunohistochemistry) PMID:17685488
- Acta2 (actin alpha 2, smooth muscle, aorta): (TS28, immunohistochemistry) PMID:20551517; (TS21, immunohistochemistry) PMID:32151560; 3 more
- Tubb3 (tubulin, beta 3 class III): (TS25, RNA in situ) PMID:22242143
- Snai1 (snail family zinc finger 1): (TS22, immunohistochemistry) PMID:21181942
- Mmp13 (matrix metallopeptidase 13): (TS28, western) PMID:20551517
- Kcne1 (potassium voltage-gated channel, Isk-related subfamily, member 1): (TS27, knock-in reporter) PMID:12741710
- Dcn (decorin): (TS27, immunohistochemistry) PMID:24272803; (TS28, immunohistochemistry) PMID:24272803
- Col4a3 (collagen, type IV, alpha 3): (TS23, immunohistochemistry) PMID:24983472
- Gadd45a (growth arrest and DNA-damage-inducible 45 alpha): (TS25, RNA in situ) PMID:22242143
- Col11a1 (collagen, type XI, alpha 1): (TS26, RNA in situ) PMID:17029294; (TS27, immunohistochemistry) PMID:18816857
- Adamts19 (ADAM metallopeptidase with thrombospondin type 1 motif 19): (TS22, RNA in situ) PMID:31844321
- Fmod (fibromodulin): (TS27, immunohistochemistry) PMID:24272803; (TS28, immunohistochemistry) PMID:24272803; 1 more
- Pitpnb (phosphatidylinositol transfer protein, beta): (TS21, immunohistochemistry) PMID:26301497; (TS28, immunohistochemistry) PMID:26301497
- Tbx20 (T-box 20): (TS25, RNA in situ) PMID:15162503
- Smad2 (SMAD family member 2): (TS26, immunohistochemistry) PMID:21780244
- Hspg2 (perlecan (heparan sulfate proteoglycan 2)): (TS23, immunohistochemistry) PMID:24983472
- Cldn5 (claudin 5): (TS24, immunohistochemistry) PMID:21181942
- Itga6 (integrin alpha 6): (TS23, immunohistochemistry) PMID:9019241
- Lrrcc1 (leucine rich repeat and coiled-coil domain containing 1): (TS23, RNA in situ) PMID:21267068
- Postn (periostin, osteoblast specific factor): (TS28, RNA in situ) PMID:11335131; (TS22, immunohistochemistry) PMID:21181942; 8 more
- Smo (smoothened, frizzled class receptor): (TS27, immunohistochemistry) PMID:32151560
- Adarb1 (adenosine deaminase, RNA-specific, B1): (TS22, RNA in situ) PMID:12466854
- Tacc1 (transforming, acidic coiled-coil containing protein 1): (TS24, immunohistochemistry) PMID:16496324
- Thsd4 (thrombospondin, type I, domain containing 4): (TS28, immunohistochemistry) PMID:19940141
- Hapln1 (hyaluronan and proteoglycan link protein 1): (TS22, immunohistochemistry) PMID:23468913; (TS22, immunohistochemistry) PMID:17822691
- Pdlim7 (PDZ and LIM domain 7): (TS26, knock-in reporter) PMID:24278323
- Tgfbi (transforming growth factor, beta induced): (TS22, RNA in situ) PMID:15907457
- Vcan (versican): (TS21, RNA in situ) PMID:9734475; (TS27, RNA in situ) PMID:9734475; 3 more
- Sema3c (sema domain, immunoglobulin domain (Ig), short basic domain, secreted, (semaphorin) 3C): (TS25, RNA in situ) PMID:22242143
- Ugdh (UDP-glucose dehydrogenase): (TS22, RNA in situ) PMID:22815472
- Cnmd (chondromodulin): (TS28, immunohistochemistry) PMID:20551517; (TS28, RT-PCR) PMID:20551517
- Gnb4 (guanine nucleotide binding protein (G protein), beta 4): (TS23, RNA in situ) PMID:21267068
- Twist1 (twist basic helix-loop-helix transcription factor 1): (TS25, RNA in situ) PMID:22242143
- Col12a1 (collagen, type XII, alpha 1): (TS27, immunohistochemistry) PMID:18816857; (TS28, immunohistochemistry) PMID:18816857
- Dhh (desert hedgehog): (TS23, immunohistochemistry) PMID:32151560; (TS27, RNA in situ) PMID:32151560; 3 more

Further genes annotated to more specific terms (2):
- Wnt7b (WNT family member 7B)
- Wnt3a (WNT family member 3A)
